Organism: Xenopus laevis
Source: Alliance of Genome Resources disease annotations
Evidence codes: IEA electronic annotation

Associated genes (38):
- tf.S (transferrin S homeolog): marker via orthology, IEA based on TF (Hsa)
- nppa.L (natriuretic peptide A L homeolog): marker via orthology, IEA based on NPPA (Hsa)
- tnfrsf1a.L (TNF receptor superfamily member 1A L homeolog): marker via orthology, IEA based on TNFRSF1A (Hsa)
- ptk2b.S (protein tyrosine kinase 2 beta S homeolog): marker via orthology, IEA based on PTK2B (Hsa)
- klkb1.L (kallikrein B1 L homeolog): marker via orthology, IEA based on KLKB1 (Hsa)
- f2.L (coagulation factor II, thrombin L homeolog): implicated via orthology, IEA based on F2 (Hsa)
- tpo.S (thyroid peroxidase S homeolog): implicated via orthology, IEA based on TPO (Hsa)
- tnfrsf1a.S (TNF receptor superfamily member 1A S homeolog): marker via orthology, IEA based on TNFRSF1A (Hsa)
- gdnf.S (glial cell derived neurotrophic factor S homeolog): implicated via orthology, IEA based on GDNF (Hsa)
- fn1.L (fibronectin 1 L homeolog): marker via orthology, IEA based on FN1 (Hsa)
- serpine1.S (serpin peptidase inhibitor, clade E (nexin, plasminogen activator inhibitor type 1), member 1 S homeolog): implicated via orthology, IEA based on SERPINE1 (Hsa)
- vegfa.S (vascular endothelial growth factor A S homeolog): implicated via orthology, IEA based on VEGFA (Hsa)
- mthfr.L (methylenetetrahydrofolate reductase (NAD(P)H) L homeolog): implicated via orthology, IEA based on MTHFR (Hsa)
- pla2g7.L (phospholipase A2 group VII L homeolog): marker via orthology, IEA based on PLA2G7 (Hsa)
- vcam1.L (vascular cell adhesion molecule 1 L homeolog): marker via orthology, IEA based on VCAM1 (Hsa)
- itgb3.L (integrin subunit beta 3 L homeolog): marker via orthology, IEA based on ITGB3 (Hsa)
- gdnf.L (glial cell derived neurotrophic factor L homeolog): implicated via orthology, IEA based on GDNF (Hsa)
- csf1.S (colony stimulating factor-1 S homeolog): marker via orthology, IEA based on CSF1 (Hsa)
- tf.L (transferrin L homeolog): marker via orthology, IEA based on TF (Hsa)
- ngf.L (nerve growth factor L homeolog): marker via orthology, IEA based on NGF (Hsa)
- ifng.L (interferon gamma L homeolog): marker via orthology, IEA based on IFNG (Hsa)
- vegfa.L (vascular endothelial growth factor A L homeolog): implicated via orthology, IEA based on VEGFA (Hsa)
- fn1.S (fibronectin 1 S homeolog): marker via orthology, IEA based on FN1 (Hsa)
- ngf.S (nerve growth factor S homeolog): marker via orthology, IEA based on NGF (Hsa)
- cndp1.L (carnosine dipeptidase 1 (metallopeptidase M20 family) L homeolog): implicated via orthology, IEA based on CNDP1 (Hsa)
- ifng.S (interferon gamma S homeolog): marker via orthology, IEA based on IFNG (Hsa)
- mmp3.L (matrix metallopeptidase 3 L homeolog): marker via orthology, IEA based on MMP3 (Hsa)
- f2.S (coagulation factor II, thrombin S homeolog): implicated via orthology, IEA based on F2 (Hsa)
- serpine1.L (serpin peptidase inhibitor, clade E (nexin, plasminogen activator inhibitor type 1), member 1 L homeolog): implicated via orthology, IEA based on SERPINE1 (Hsa)
- ep300.S (E1A binding protein p300 S homeolog): marker via orthology, IEA based on EP300 (Hsa)
- ptk2b.L (protein tyrosine kinase 2 beta L homeolog): marker via orthology, IEA based on PTK2B (Hsa)
- ep300.L (E1A binding protein p300 L homeolog): marker via orthology, IEA based on EP300 (Hsa)
- nppa.S (natriuretic peptide A S homeolog): marker via orthology, IEA based on NPPA (Hsa)
- vcam1.S (vascular cell adhesion molecule 1 S homeolog): marker via orthology, IEA based on VCAM1 (Hsa)
- cndp1.S (carnosine dipeptidase 1 (metallopeptidase M20 family) S homeolog): implicated via orthology, IEA based on CNDP1 (Hsa)
- mpo.L (myeloperoxidase L homeolog): marker via orthology, IEA based on MPO (Hsa)
- mpo.S (myeloperoxidase S homeolog): marker via orthology, IEA based on MPO (Hsa)
- mthfr.S (methylenetetrahydrofolate reductase (NAD(P)H) S homeolog): implicated via orthology, IEA based on MTHFR (Hsa)

Further genes annotated to more specific terms (108):
spry2.S, pdcd1.L, actn4.L, pdcd1.S, trim8.L, il1b.L, shh.L, fabp1.S, nr3c1.L, itgb1.L, sell.L, stat6.S, pde5a.S, rap1gap.L, sox18.S, snrpe.L, pde5a.L, agtr2.L, cfb.S, chga.L, crb2.S, tnf.S, snrpe.S, add2.S, anxa5.L,
actn4.S, fabp1.L, tnfrsf11b.S, mtr.L, myo1e.L, pax2.L, cfh.S, myo1e.2.L, ptgs1.S, igf1r.L, ccl20.S, trim8.S, otub1.S, col1a1.L, il1b.S, il18.S, spry2.L, agtr1.S, sell.S, cd2ap.L, dgke.L, hbegf.S, c3.L, cd2ap.S, plce1.S,
acsm3.L, inf2.L, c3.S, ctla4.S, nphs2.L, crp.2.L, tlr9.L, ace.L, shh.S, crb2.L, hspb1.S, cfb.L, sox18.L, nr3c1.S, pax2.S, chga.S, mbl2.L, cd40lg.S, ccl20.L, crp.L, ppp3ca.S, hspb1.L, cd40lg.L, inf2.S, vwf.L,
dgke.S, hbegf.L, otub1.L, ppp3ca.L, cfh.L, stat6.L, ctla4.L, nphs2.S, havcr1.L, rap1gap.S, trpc6.S, ppp3cb.S, col1a1.S, anxa5.S, tmem63c.L, myo1e.S, il18.L, agtr1.L, stat4.L, crp.2.S, tlr1.L, crp.4.L, add1.S, add2.L, igf1r.S,
trpc6.L, tnfrsf11b.L, plce1.L, add1.L, ppp3cb.L, egf.L, itgb1.S, tnf.L

Disease: glomerulonephritis
A nephritis that causes inflammation of the glomeruli located in kidney.
Identifier: DOID:2921
Synonyms: Bright disease
Parent terms: is a nephritis; is a Glomerular Diseases
Child terms with annotated genes: glomerulosclerosis (40); lupus nephritis (41); lipoid nephrosis (4); membranous glomerulonephritis (6); IgA glomerulonephritis (52); anti-basement membrane glomerulonephritis (2); mesangial proliferative glomerulonephritis (10)
